Curated Gene Ontology annotations of one organism
Evidence codes: IDA direct assay

defense response to Gram-negative bacterium (biological process, GO:0050829)
- F1T150 (Esculentin-1ISb): involved in, IDA PMID:21193000
- F1T153 (Brevinin-2ISa): involved in, IDA PMID:21193000
- F1T157 (Nigrocin-2ISb): involved in, IDA PMID:21193000
- F1T155 (Brevinin-2ISc): involved in, IDA PMID:21193000
- F1T156 (Nigrocin-2ISa): involved in, IDA PMID:21193000
- F1T151 (Esculentin-2ISa): involved in, IDA PMID:21193000
- F1T152 (Palustrin-2ISa): involved in, IDA PMID:21193000
- F1T154 (Brevinin-2ISb): involved in, IDA PMID:21193000
- F1T149 (Esculentin-1SIa): involved in, IDA PMID:21193000

defense response to Gram-positive bacterium (biological process, GO:0050830)
- F1T150: involved in, IDA PMID:21193000
- F1T153: involved in, IDA PMID:21193000
- F1T157: involved in, IDA PMID:21193000
- F1T155: involved in, IDA PMID:21193000
- F1T156: involved in, IDA PMID:21193000
- F1T151: involved in, IDA PMID:21193000
- F1T152: involved in, IDA PMID:21193000
- F1T154: involved in, IDA PMID:21193000
- F1T149: involved in, IDA PMID:21193000

defense response to fungus (biological process, GO:0050832)
- F1T150: involved in, IDA PMID:21193000
- F1T153: NOT involved in, IDA PMID:21193000
- F1T157: involved in, IDA PMID:21193000
- F1T155: NOT involved in, IDA PMID:21193000
- F1T156: involved in, IDA PMID:21193000
- F1T151: involved in, IDA PMID:21193000
- F1T152: involved in, IDA PMID:21193000
- F1T154: NOT involved in, IDA PMID:21193000
- F1T149: involved in, IDA PMID:21193000

extracellular region (cellular component, GO:0005576)
- F1T150: located in, IDA PMID:21193000
- F1T153: located in, IDA PMID:21193000
- F1T157: located in, IDA PMID:21193000
- F1T155: NOT located in, IDA PMID:21193000
- F1T156: located in, IDA PMID:21193000
- F1T151: located in, IDA PMID:21193000
- F1T152: located in, IDA PMID:21193000
- F1T154: NOT located in, IDA PMID:21193000
- F1T149: located in, IDA PMID:21193000

Organism: Odorrana ishikawae
